Organism: Homo sapiens
Source: miEAA, miRPathDB GO Molecular function mature

microRNAs (6):
hsa-miR-16-5p hsa-miR-195-5p hsa-miR-22-3p hsa-miR-27b-5p hsa-miR-6781-5p hsa-miR-103a-3p

microRNA set: beta-tubulin binding
